Organism: Mus musculus
Source: miEAA, NPInter mature

microRNAs (33):
- mmu-miR-491-5p
- mmu-miR-539-3p
- mmu-miR-33-3p
- mmu-miR-465c-3p
- mmu-miR-743a-3p
- mmu-miR-741-3p
- mmu-miR-23b-3p
- mmu-miR-370-3p
- mmu-miR-671-3p
- mmu-miR-615-3p
- mmu-miR-340-3p
- mmu-miR-425-3p
- mmu-miR-742-3p
- mmu-miR-568
- mmu-miR-489-3p
- mmu-miR-465b-3p
- mmu-miR-23a-3p
- mmu-miR-1958
- mmu-miR-465a-3p
- mmu-miR-92a-2-5p
- mmu-miR-743b-3p
- mmu-miR-719
- mmu-miR-665-3p
- mmu-miR-1963
- mmu-miR-1966-5p
- mmu-miR-335-3p
- mmu-miR-703
- mmu-miR-298-5p
- mmu-miR-362-3p
- mmu-miR-15a-3p
- mmu-miR-1943-5p
- mmu-miR-3072-3p
- mmu-miR-143-3p

microRNA set: Krt6a
